GO term: DNA-directed RNA polymerase activity
Species: Dictyostelium discoideum
Database: Gene Ontology annotations
Description: Catalysis of the reaction: nucleoside triphosphate + RNA(n) = diphosphate + RNA(n+1). Utilizes a DNA template, i.e. the catalysis of DNA-template-directed extension of the 3'-end of an RNA strand by one nucleotide at a time. Can initiate a chain 'de novo'.
Identifier: GO:0003899
Parent terms: is a 5'-3' RNA polymerase activity
Aspect: molecular function
Evidence codes: IBA biological aspect of ancestor; IDA direct assay; IEA electronic annotation; IGI genetic interaction; ISS sequence or structural similarity

Genes annotated directly (6):
- DDB_G0285853 (DNA polymerase alpha primase subunit): enables, IEA; IBA
- DDB_G0288209 (T7-like mitochondrial DNA helicase): enables, IDA PMID:30563453
- rpa12 (RNA polymerase I subunit): contributes to, IBA | enables, ISS
- rpb4 (DNA-directed RNA polymerase II subunit 4): enables, IGI with UniProtKB:P20433 PMID:18992223
- rpb7 (DNA-directed RNA polymerase II subunit 7): enables, IGI with UniProtKB:P34087 PMID:14704357
- rpmA (DNA-dependent RNA polymerase): enables, IEA

Genes annotated directly: enables, ISS (8):
rpa43, rpc4, rpc5, rpc25-2, rpc25-1, rpc34, rpc9, rpa49

Genes annotated directly: contributes to, IBA | enables, IEA (4):
- rpb11 (RNA polymerase II core subunit)
- rpb6 (RNA polymerase I core subunit)
- rpb9 (RNA polymerase II core subunit)
- rpc11 (RNA polymerase III subunit)

Genes annotated directly: contributes to, IBA | enables, IEA; ISS (13):
rpb1 rpb12 rpb5 rpb3 rpb10 rpb2 rpc19 rpc2 rpc1 rpb8 rpa2 rpa1 rpa5
